Transcription factor: SKI (SKI proto-oncogene)
Species: Homo sapiens
Database: ChEA3 tissue library, muscle
Content: genes co-expressed with the factor in samples of this tissue

Co-expressed genes (300):
BCL9L, HDAC7, WASF2, ATN1, ABL1, TMEM184B, PIP5K1C, PLXND1, CAMKK2, SEC16A, CLSTN1, WIZ, MAPK7, PHF13, PCNX3, PCGF2, IP6K1, ZDHHC8, GNA12, CREB3L2, GLI2, TMEM214, ZYX, ZMIZ1, RIN3,
CIC, INF2, ZC3H7B, WIPF1, TCF7L1, MARVELD1, MLLT1, EHD2, MYD88, MYO9B, AP2A2, SPRED2, PLD2, FGD1, TTYH3, GNB2, ARHGEF17, TCF3, NLGN2, SH3PXD2B, CNOT12, CDC42BPB, SCAMP4, MYADM, ARHGDIA,
SAMD4B, ANKS6, EEIG1, MINK1, ERF, HGSNAT, RNF24, GLIS2, ARHGEF1, ARHGAP23, POLR2A, CTIF, GPR107, CMIP, PRKD2, KLF16, TSHZ3, RAVER1, HNRNPUL1, CHST14, RARA, GATAD2A, GNAI2, NADK, MED15,
BET1L, LMF2, ELF4, SYDE1, AP2A1, TATDN2, MRTFA, SYVN1, MGAT1, TRERF1, PIEZO1, PIK3R2, GNB1, BCORL1, MNT, SCARF2, RELA, COL1A1, ADAMTS10, NDST1, FBRS, LRRC8A, PLXNB2, MEX3D, CLIP3,
HNRNPA0, MBTPS1, SLC38A10, CDC42EP1, GAS2L1, CANT1, KDELR1, ARHGEF10, ENG, SLC35C1, SORBS3, PRKCSH, ZDHHC18, GRINA, TBC1D20, TGFB1, RRBP1, BACE1, TCF7L2, PIAS3, NUMBL, ATXN7L3, TNRC18, NID1, RUSF1,
RBM15B, LTBP3, POM121C, RAI1, PML, TRAF3, UPF1, HIC1, PRKCD, PLXNA3, ATF6B, PTBP1, ARAP1, TRAF7, LRP5, PTMS, CRTC3, PXDN, DVL3, ZNF618, ATXN2L, CERCAM, NOTCH1, SUFU, AEBP1,
TFE3, EMILIN1, SLC35E2B, FGFRL1, MGRN1, EPB41L2, PLBD2, KIRREL1, SH3GL1, SF3A2, SSC5D, SLC9A1, TBC1D9B, MTCL2, ZNF469, PRMT2IP, SNX33, SRC, ANKRD11, LPCAT1, FGFR1, TENT4A, EHD1, BAHCC1, TNPO2,
PLEKHG2, CSK, CSNK1D, SLC1A5, C17orf100, SLC25A22, RAB35, MXD4, CMTM3, MAP1S, LASP1, CNOT3, CDC42EP4, MYO1C, DAP, XPO6, SLC35H1, RNF26, ADGRA2, SLC75A1, MEN1, HIRA, LRP10, TGFB1I1, ZMIZ2,
MOB3A, STX5, BCL3, MAN2B1, POM121, PTPN9, EFEMP2, GNL1, PABPC1, CREB3L1, POFUT2, LDOC1, SH3PXD2A, GANAB, PPP1R12C, SCAMP2, POLDIP3, PCDHGC3, C11orf24, DLG4, TNFRSF1A, TPP1, FAM171A1, CYB5R3, RARG,
TGOLN2, RHOG, VASN, KIF3C, WIPF2, SLC25A6, SSH3, PPP1R18, PTPN23, CAPN5, RBCK1, MICALL1, MAML1, ATP13A1, RPL28, TRPV4, MADCAM1, CHAMP1, CRTAP, CLIP2, COL1A2, AFAP1, MBOAT7, STXBP1, TMEM248,
SLC38A12, CHPF2, NDST2, RAB5C, ZSWIM4, RIPOR1, COL6A2, CD81, CDR2L, RUSC1, ACIN1, SYNGAP1, AMPD2, RAB11FIP5, NDOR1, MSL1, FURIN, ARFGAP1, ZNF598, CAPN15, PPRC1, CHSY1, PCOLCE, SCAF1, GRN,
IMPDH1, TMEM59L, GNB3, MARCKS, OSBPL5, NHSL3, TRIP6, GALNT2, TBC1D16, PRAF2, DGCR2, MRC2, RASSF1, METRNL, TLE3, UBE2Z, DNAJC5, CLSTN3, SMPD4, RP11-196G11.1, CD276, CRTC1, COL5A1, PPP1R9B, APH1A
